# Mouse Motor Cortex-cluster-Shisa6+ Layer 6B Glutamatergic Neuron 1

Organism: Mus musculus
Source: Enrichr library Azimuth 2023
Set type: marker genes of a cell type
Resource: https://azimuth.hubmapconsortium.org/

Genes (9):
- Cdh18 (cadherin 18)
- GM28928
- Hs3st4 (heparan sulfate (glucosamine) 3-O-sulfotransferase 4)
- Inpp4b (inositol polyphosphate-4-phosphatase, type II)
- Kcnab1 (potassium voltage-gated channel, shaker-related subfamily, beta member 1)
- Shisa6 (shisa family member 6)
- Svil (supervillin)
- Thsd7b (thrombospondin, type I, domain containing 7B)
- Zfpm2 (zinc finger protein, multitype 2)
